# PMC2888472__F2

Organism: Homo sapiens
Source: Harmonizome dataset PFOCR Pathway Figure Associations 2023
Set type: pathway

Simplified scheme of signaling pathways required for maintenance of pluripotency of mESC (top panel) and hESC (bottom panel) (Pathway Figure Optical Character Recognition, )

Genes (8):
LIF, FGF2, NANOG, SMAD5, STAT3, SMAD1, SMAD2, SMAD3

Study: PMC2888472
Link: https://pfocr.wikipathways.org/figures/PMC2888472__F2.html
